AC009084.3
Homo sapiens, LncTarD

Positively regulated targets (1):
- MUC2 (mucin 2, oligomeric mucus/gel-forming): Gastric cancer, ceRNA(miR-34c), cell proliferation(-);cell invasion(-); PMID 27835575
